Organism: Homo sapiens
Source: Enrichr library Rare Diseases GeneRIF ARCHS4 Predictions
Set type: genes associated with a disease
Resource: https://www.ncbi.nlm.nih.gov/gene/about-generif

Genes (200):
NBL1, CTHRC1, EVC, MRGPRF, KIRREL1, CCN1, NFATC4, TLN1, ABL1, EHD2, CCND1, FBLN5, ITGB5, COL5A1, GREM1, COL6A3, FKBP10, MAP4, SLC39A13, ISLR, FBLN1, COL5A2, CD248, WNT5B, EMILIN1,
ITGA11, LMO7, SEC61A1, EXT1, CEMIP, LAMB1, SNX33, PLOD1, PALM2AKAP2, CAV1, LGALS1, MFGE8, ADAMTSL1, IGFBP6, SLIT3, MARVELD1, NIBAN2, MICAL2, COL1A1, FBN1, CALD1, TPM4, TMEM119, LAMB2, CSPG4,
SCARF2, NDST1, LAMC1, FN1, ADGRA2, CALU, GAS6, RPS6KA2, SERPINH1, BGN, PXDN, MYLK, TIMP2, LMNA, SMTN, CYB5R3, SYDE1, LOXL2, JCAD, PXDC1, RCN3, COL4A2, MYL9, TUBB6, CRTAP,
NTN4, C1R, PCDHGA12, LOXL1, IGFBP4, FSTL1, B3GNT9, LTBP2, SRPX, ZC3H7B, CYBRD1, ITGBL1, MXRA8, LOX, PDGFRB, COL1A2, MRC2, COL16A1, VASN, PCDHGB5, PTK7, LPAR1, KANK2, ARHGEF17, TSPAN4,
PAMR1, TWIST2, MYO1C, OSMR, MXRA5, SHC1, ADAMTS2, DDR2, FKBP9, TRAM2, COL15A1, COPZ2, PARVA, ITGB1, CKAP4, GALNT5, ZCCHC24, NT5E, MMP14, STC2, RAB11FIP5, COL12A1, CDH11, ACTN1, RECK,
NEK7, SSC5D, TGFB1I1, SEC24D, CRIM1, RHBDF1, FLNA, CCN2, FRMD6, COL3A1, MMP2, HDLBP, THY1, RRAS, CAVIN1, DKK3, CREB3L1, NID2, SDF4, ECE1, RRBP1, PODN, LAMA2, CAPN2, CCDC80,
PRRX2, BDKRB2, THBS1, CLMP, SLC12A4, ALDH1L2, MYH9, BMP1, ACTN4, NID1, TNC, LRP1, VEGFC, AFAP1, GNG12, EFEMP2, PRRX1, CNOT12, SPARC, MYOF, TPM2, COL6A2, HTRA1, ATP2B4, CDC42BPB,
CLIC4, EPAS1, LAMA4, ZNF469, CHPF2, POFUT2, HEG1, PCOLCE, ANGPTL2, CYTH3, ELN, LTBP1, ADAM33, THBS2, PDLIM7, CD151, SLC39A7, ABI3BP, P3H3, TEAD1, FBLN2, COL6A1, TAGLN, GPC1, SH3PXD2A

Gene list: Bethlem myopathy
